Organism: Mus musculus
Source: Gene Ontology annotations
Aspect: biological process
Evidence codes: IDA direct assay; IEA electronic annotation; IMP mutant phenotype; ISO sequence orthology; NAS non-traceable author statement

Genes annotated directly (21):
- Arid4a (AT-rich interaction domain 4A): involved in, NAS PMID:28554894
- Arid4b (AT-rich interaction domain 4B): involved in, NAS PMID:28554894
- Brms1 (breast cancer metastasis-suppressor 1): involved in, NAS PMID:28554894
- Brms1l (breast cancer metastasis-suppressor 1-like): involved in, NAS PMID:28554894
- Hdac1 (histone deacetylase 1): involved in, NAS PMID:28554894
- Hdac2 (histone deacetylase 2): involved in, NAS PMID:28554894
- Ing1 (inhibitor of growth family, member 1): involved in, NAS PMID:28554894
- Ing2 (inhibitor of growth family, member 2): involved in, NAS PMID:28554894
- Loxl2 (lysyl oxidase-like 2): involved in, IDA PMID:25959397
- Ogt (O-linked N-acetylglucosamine (GlcNAc) transferase (UDP-N-acetylglucosamine:polypeptide-N-acetylglucosaminyl transferase)): involved in, NAS PMID:28554894
- Rbbp4 (retinoblastoma binding protein 4, chromatin remodeling factor): involved in, NAS PMID:28554894
- Rbbp7 (retinoblastoma binding protein 7, chromatin remodeling factor): involved in, NAS PMID:28554894
- Sap130 (Sin3A associated protein 130): involved in, NAS PMID:28554894
- Sap30 (Sin3A associated protein 30): involved in, NAS PMID:28554894
- Sap30l (SAP30-like): involved in, NAS PMID:28554894
- Sin3a (SIN3 transcription regulator family member A): involved in, NAS PMID:28554894
- Sinhcaf (SIN3-HDAC complex associated factor): involved in, NAS PMID:28554894
- Suds3 (suppressor of defective silencing 3 homolog (S. cerevisiae)): involved in, NAS PMID:28554894
- Tet1 (tet methylcytosine dioxygenase 1): involved in, NAS PMID:28554894
- Wnt9b (WNT family member 9B): involved in, IEA; ISO
- Zfp706 (zinc finger protein 706): involved in, IMP PMID:24412312

Complexes and other annotated entities (2):
- SIN3A histone deacetylase complex: involved in, NAS PMID:28554894
- SIN3A histone deacetylase complex, ES cell-specific variant: involved in, NAS PMID:28554894

Further genes annotated to more specific terms (1):
Bmp7

GO term: negative regulation of stem cell population maintenance
Any process that stops, prevents or reduces the frequency, rate or extent of stem cell population maintenance.
Identifier: GO:1902455
Synonyms: down regulation of stem cell maintenance; down-regulation of stem cell maintenance; downregulation of stem cell maintenance
Parent terms: is a negative regulation of developmental process; is a negative regulation of multicellular organismal process; is a regulation of stem cell population maintenance
Regulates: negatively regulates stem cell population maintenance
Child terms with annotated genes: negative regulation of somatic stem cell population maintenance (1)
